Organism: Bos taurus
Source: Gene Ontology annotations
Aspect: biological process
Evidence codes: IBA biological aspect of ancestor; IEA electronic annotation; ISS sequence or structural similarity

Genes annotated directly (7):
- HAS2 (hyaluronan synthase 2): involved in, ISS
- CCM2 (CCM2 scaffold protein): involved in, IBA; IEA
- RASA1 (RAS p21 protein activator 1): involved in, ISS
- GLMN (glomulin, FKBP associated protein): involved in, IBA; IEA
- SOX17 (SRY-box transcription factor 17): involved in, IBA
- NRP1 (neuropilin 1): involved in, IBA
- A0A3Q1ME67: involved in, IBA

Genes annotated directly: involved in, IEA (9):
ACKR3, CCM2L, CUL7, ENG, GDF2, ITGB8, RAMP2, RASIP1, TGFB1

Further genes annotated to more specific terms (3):
- NOTCH1 (notch receptor 1)
- PDGFRB (platelet derived growth factor receptor beta)
- SPRED1 (sprouty related EVH1 domain containing 1)

GO term: vasculogenesis
The differentiation of endothelial cells from progenitor cells during blood vessel development, and the de novo formation of blood vessels and tubes.
Identifier: GO:0001570
Synonyms: vascular morphogenesis
Parent terms: is a cell differentiation; part of blood vessel morphogenesis
Child terms with annotated genes: central nervous system vasculogenesis (1); cell migration involved in vasculogenesis (1); vasculogenesis involved in coronary vascular morphogenesis (2)
